microRNA set: GLI2
Species: Homo sapiens
Database: miEAA, miRTarBase mature

microRNAs (35):
- hsa-miR-6812-5p
- hsa-miR-26b-5p
- hsa-miR-608
- hsa-miR-6793-3p
- hsa-miR-4464
- hsa-miR-654-5p
- hsa-miR-574-5p
- hsa-miR-6819-5p
- hsa-miR-541-3p
- hsa-miR-6747-5p
- hsa-miR-4748
- hsa-miR-4664-5p
- hsa-miR-4789-3p
- hsa-miR-6769b-5p
- hsa-miR-1-3p
- hsa-miR-4260
- hsa-miR-218-5p
- hsa-miR-4643
- hsa-miR-3170
- hsa-miR-3650
- hsa-miR-92a-2-5p
- hsa-miR-342-5p
- hsa-miR-6769a-5p
- hsa-miR-95-5p
- hsa-miR-4455
- hsa-miR-31-5p
- hsa-miR-6737-5p
- hsa-miR-4651
- hsa-miR-466
- hsa-miR-5572
- hsa-miR-6740-5p
- hsa-miR-450a-2-3p
- hsa-miR-6855-5p
- hsa-miR-6867-5p
- hsa-miR-223-5p
